Organism: Mus musculus
Source: miEAA, MirGeneDB node family precursor

microRNAs (1):
mmu-mir-872

microRNA set: Glires
